Organism: Homo sapiens
Source: Harmonizome dataset GeneRIF Biological Term Annotations
Set type: biological term
Association: gene-biological term associations from literature-supported statements describing functions of genes
Measurement: association by literature curation

Genes (13):
- NEDD8 (NEDD8 ubiquitin like modifier)
- MEFV (MEFV innate immunity regulator, pyrin)
- CDC42 (cell division cycle 42)
- CFTR (CF transmembrane conductance regulator)
- CAMP (cathelicidin antimicrobial peptide)
- RAC1 (Rac family small GTPase 1)
- TLR4 (toll like receptor 4)
- UBC (ubiquitin C)
- PODXL (podocalyxin like)
- TLR2 (toll like receptor 2)
- EIF4A1 (eukaryotic translation initiation factor 4A1)
- CYBB (cytochrome b-245 beta chain)
- PLAUR (plasminogen activator, urokinase receptor)

Set: burkholderia
